Organism: Homo sapiens
Source: Harmonizome dataset GO Molecular Function Annotations 2023
Set type: molecular function
Association: gene-molecular function associations from curated gene annotations
Measurement: association by literature curation

Genes (74):
ACTN2, ADAP2, ALOX15, AMER1, AMER2, AMER3, ANXA2, ANXA2P2, ANXA8, AVIL, CAPG, CGAS, COMMD1, DEFB4A, EXOC7, FCHO2, FLII, FRMPD4, FZD7, GRAMD2A, GSDMA, GSDMB, GSDMC, GSDMD, GSDME,
GSN, HIP1, HIP1R, JPH2, KCNJ1, KCNJ2, KCNQ1, KRIT1, LDLRAP1, MAPKAP1, MARK1, MYO1B, MYO1G, OBSCN, OSBPL2, PARD3, PFN1, PFN2, PHLDA3, PICALM, PLA2G4E, PLCB1, PLCD1, PLCZ1, PLEKHA4,
RAB35, RAG2, RPH3A, SCIN, SDCBP, SDCBP2, SESTD1, SLC9A1, SNAP91, SNX18, SNX20, SNX21, SVIL, SYT7, SYTL2, TIRAP, TTPA, TULP1, TULP3, TWF1, TWF2, VIL1, VILL, WASHC2C

Set: phosphatidylinositol-4,5-bisphosphate binding
Interacting selectively and non-covalently with phosphatidylinositol-4,5-bisphosphate, a derivative of phosphatidylinositol in which the inositol ring is phosphorylated at the 4' and 5' positions. (Gene Ontology, GO_0005546)
Link: http://amigo.geneontology.org/amigo/term/GO:0005546
